Organism: Homo sapiens
Source: ChEA3 tissue library, circulatory
Content: genes co-expressed with the factor in samples of this tissue

Co-expressed genes (300):
ZNF143, IQCH, TMCO2, APOC4, RP11-77O7.1, ENPP3, ANGPT4, AL360294.1, UGT2B15, NPM1P22, CCDC77, RP11-162A23.5, IGHVII-28-2, ZNF8-ERVK3-1, UBE2L4, RPL23AP58, RP11-255H23.2, RP11-294O2.1, ZIM3, LCT, MRPS31P4, KRT18P59, FLACC1, RPL21P18, PAX3,
RPL23AP53, RP1-22N22.1, DDO, FMO4, TTC27, RPL12P10, ZNF57, OR1J1, ZNF101P2, BMS1P16, NPM1P42, FBXO8, RP11-144C15.1, RP11-767N6.2, RHCE, ITIH1, DAPL1, CFAP96, ZNF165, GPR141, C9orf50, FAM209B, RFPL2, EEF1A1P39, RP11-537I16.2,
RP11-640N20.1, ALK, AKR1C7P, AC208162.1, AC225828.1, AC254847.1, RP11-454H13.1, RP4-612B18.3, TRAV26-1, AC254995.1, OR5K2, IL27, SUMO1P1, RAD1P2, TRBV14, HPCAL4, EIF1P4, AC010150.1, TRAJ26, ABCG5, RP11-161H23.8, H2BW2, FAAH2, NAP1L6P, PABPC1P5,
RP11-496H1.1, AC011816.1, HIF1AP1, CH17-262O2.2, APOOP5, RPL30P1, RP11-829H16.5, AC087651.2, TRAV13-1, CCNT2P1, RP11-577H5.1, RP11-178C3.6, CLECL1, TRAJ53, TBCAP3, KB-1410C5.4, OFD1P13Y, AL355480.3, AF277315.13, FXYD7, RPSAP74, RP11-187E13.3, IARS2P1, SLFN14, FGF21,
H2BW1, RP11-511B7.1, OR10AE3P, CD1C, ZNF701, RPL9P2, CXorf65, TRGV3, RP11-328L11.1, CTD-2017D15.1, NSRP1P1, DPP10, ATP13A5, MIA2, IPMKP1, RP11-206L10.8, RPS12P23, NIPA2P2, TSPAN32, ADAD2, CASP16P, TPTE2P1, ABHD17AP3, MRPL37P1, RP11-307O1.1,
CRIP1P4, CYCSP55, RPL7AP12, RPS29P13, RP11-356M17.1, RP11-478C6.4, RPP38, MSNP1, COX7CP1, RP11-77K12.7, MYL11, RP11-490K7.4, CH17-270A2.2, RP4-539M6.18, AASDH, RP3-437C15.1, AMY1B, KRASP1, CCT4P2, RP3-323K23.3, RP1-217P22.2, RINT1, KRTCAP3, AL138479.3, RP3-403A15.1,
SMPD4P1, RP11-753C18.8, RP11-164N20.2, CRIP1P2, ZNF14, FCER1A, CTD-3141N22.1, CCL15, RP11-889L3.4, HSPE1P18, PABPC1P3, RP4-736I12.1, RPL38P4, AMZ2P2, TSGA13, CTSG, IGDCC3, ARSF, CYP2D7, CTD-2349P21.1, RP11-344N17.11, RP13-483F6.2, RP5-1053E7.2, RP11-446E24.4, RP11-122C5.2,
RP11-654E17.2, RP11-504P24.5, AF165138.7, AC105052.1, RP11-439K3.4, CYP2F1, TNFRSF18, SNRPGP1, TRAF6P1, QNG1, ZNF80, DDX20, EIF1P5, OTOG, AMY1A, RP11-290D2.5, HPGDS, RP11-249C24.12, NPIPA3, TRGVB, RP11-262M14.2, POC5, CLEC4A, TMEM92, CCL19,
RP11-701I24.1, FPR2, RPS15P5, AC073551.1, SMIM1, DYNLL1P6, ELOCP32, TMPRSS11BNL, COX6B2, RP11-666A8.11, RP11-365O16.1, S100A8, AC090154.1, GRM4, RP11-262D11.2, RFX4, AC104843.4, RP11-134K1.2, COX4I1P2, TRAV18, AC006445.6, ZNF81, RP11-108B14.4, RP11-112N19.1, RP11-490D19.8,
AB019441.29, RPS3AP1, RP11-209A2.1, PDCD1, RP11-91I11.1, CYCSP46, RP11-686D22.6, RP11-502F1.2, CELA2A, OR8S1, ALG10, AC068831.11, RP11-363H12.1, RPL21P40, SEPTIN7P3, RP11-805L22.2, RP11-259P15.1, TIMM17BP1, XXBAC-BCX105G6.12, CFAP299, MRPS21P3, TMEM210, AC005517.3, RP11-364B6.2, LYLDT1,
CEBPZ, RPL36AP6, RP11-39C10.1, CTB-31N19.4, RP11-597G23.1, RP11-497K15.1, ZNF257, RP11-270C12.3, BEST2, RP11-175I6.1, SPTLC1P5, DSG3, USP9YP3, RPL12P30, NDUFB4P9, MCHR2, RP11-436J20.1, CTC-559E9.6, RP11-216N21.1, HSD17B7P2, RPL5P20, KATNA1, CTLA4, PDCD10, RPS26P34,
PPIAP20, RP11-104C4.6, MICOS10P2, IPO7P1, RP11-448G4.2, ABCA17P, RP11-457K10.2, CTC-463N11.1, AL353898.1, TRGV2, HMGN3P1, RAC1P1, RP11-959I15.1, HLA-DRB2, RP11-417B4.3, PIWIL3, HMGB1P22, FRG1KP, RP11-9G10.1, ARMC8P1, RP11-212D19.4, RP11-451M19.2, GZMM, AC006445.7, SIRPB3P

Transcription factor: ZNF304 (zinc finger protein 304)
